Leydig cell differentiation (GO:0033327)
Homo sapiens, miEAA, GO Annotations indirect mature

microRNAs (17):
- hsa-miR-1289
- hsa-miR-3178
- hsa-miR-3180
- hsa-miR-3180-3p
- hsa-miR-3196
- hsa-miR-4433a-3p
- hsa-miR-4442
- hsa-miR-4487
- hsa-miR-4508
- hsa-miR-4722-5p
- hsa-miR-4731-5p
- hsa-miR-486-3p
- hsa-miR-5090
- hsa-miR-6721-5p
- hsa-miR-6727-5p
- hsa-miR-6775-5p
- hsa-miR-6816-5p
